Compound: p38 MAP Kinase Inhibitor
Species: Homo sapiens
Database: DSigDB
Evidence: kinase inhibitor profiling, RBC panel

Targets (2):
- MAPK14 (mitogen-activated protein kinase 14): 11.17% of control activity at 0.5uM
- MAPK9 (mitogen-activated protein kinase 9): 6.07% of control activity at 0.5uM
